Disease: spermatogenic failure 81
Species: Rattus norvegicus
Database: Rat Genome Database disease ontology annotations
Description: A spermatogenic failure characterized by oligoasthenoteratozoospermia with acrosomal hypoplasia and detachment of the acrosome from the sperm head that has material basis in homozygous or compound heterozygous mutation in the TEKT3 gene on chromosome 17p12.
Identifier: DOID:0070580
Synonyms: SPGF81
Parent terms: is a autosomal recessive disease; is a spermatogenic failure
Evidence codes: ISO sequence orthology

Genes annotated directly (1):
- Tekt3 (tektin 3): ISO from OMIM; ISO from ClinVar PMID:25741868
